Organism: Homo sapiens
Source: Harmonizome dataset DGIdb Drug Targets 2026
Set type: drug
Association: protein-drug associations by data aggregation and curation
Measurement: association by data aggregation

Genes (9):
FNTA FNTB FDPS HRAS CDKN1A NF1 PIK3CA ERBB2 BRAF

Gene set: TIPIFARNIB
Link: https://dgidb.org/results?searchType=drug&searchTerms=TIPIFARNIB
